Organism: Homo sapiens
Source: GenCC gene-disease validity submissions

Genes (1):
- SLC13A3 (solute carrier family 13 member 3): limited (autosomal recessive, Ambry Genetics); limited (autosomal recessive, Illumina) PMID:27053689 PMID:30635937; limited (unknown, Labcorp Genetics (formerly Invitae)) PMID:30635937; strong (autosomal recessive, PanelApp Australia) PMID:30635937 PMID:35527102

Disease: leukoencephalopathy, acute reversible, with increased urinary alpha-ketoglutarate
Identifier: MONDO:0032716
